Factor: UPF1 (UPF1 RNA helicase and ATPase) (part 1 of 3)
Species: Homo sapiens
Database: GTRD 20.06
Method: at least one ChIP-seq meta-cluster of the factor in the promoter, -1000 to +100 bp from the transcription start site

Bound genes (6897):
A1BG-AS1, AAAS, AACS, AAK1, AARS2, ABAT, ABCA17P, ABCA2, ABCA3, ABCA6, ABCA7, ABCA9-AS1, ABCB4, ABCC12, ABCC3, ABCC4, ABCC8, ABCC9, ABCF1, ABCG1, ABHD12, ABHD15, ABHD16A, ABHD17A, ABHD17C,
ABHD5, ABITRAM, ABLIM2, ABLIM3, ABR, ABTB1, ABTB3, AC002310.2, AC002428.1, AC002551.1, AC003043.1, AC003965.2, AC003986.1, AC003991.1, AC004156.1, AC004160.1, AC004233.1, AC004233.3, AC004461.2, AC004528.1, AC004528.2, AC004542.1, AC004803.1, AC004817.2, AC004839.2,
AC004882.2, AC005072.1, AC005089.1, AC005225.2, AC005229.4, AC005332.4, AC005486.1, AC005544.1, AC005597.1, AC005696.1, AC005746.2, AC005837.4, AC005884.2, AC005920.3, AC006058.3, AC006435.1, AC006449.6, AC006511.4, AC006566.1, AC007014.1, AC007193.1, AC007405.3, AC007493.2, AC007566.1, AC007834.1,
AC007879.4, AC007922.3, AC007948.1, AC007993.2, AC008403.3, AC008406.1, AC008406.3, AC008601.1, AC008622.2, AC008667.3, AC008667.4, AC008735.2, AC008736.2, AC008741.1, AC008743.1, AC008760.2, AC008761.1, AC008764.3, AC009061.1, AC009097.2, AC009108.3, AC009133.3, AC009163.7, AC009403.2, AC009487.1,
AC009487.3, AC009509.4, AC009961.1, AC010223.1, AC010333.1, AC010336.3, AC010487.3, AC010536.2, AC010551.3, AC010654.1, AC010735.2, AC010761.2, AC010913.1, AC010969.1, AC010980.1, AC010997.2, AC011445.1, AC011445.2, AC011484.1, AC011632.2, AC011840.2, AC012157.2, AC012360.2, AC012615.5, AC013394.1,
AC015813.4, AC016257.1, AC016738.1, AC016773.1, AC016907.2, AC017002.5, AC017100.1, AC018450.2, AC018695.2, AC018695.4, AC018755.4, AC018761.2, AC019103.1, AC019254.1, AC019257.2, AC019294.3, AC021491.1, AC022098.4, AC022113.1, AC023034.1, AC024075.2, AC024267.6, AC024563.1, AC024651.2, AC025265.2,
AC025287.2, AC025287.3, AC025366.1, AC025437.2, AC025465.3, AC025521.1, AC025580.3, AC025773.1, AC026358.1, AC026461.3, AC026469.1, AC026471.4, AC026770.1, AC027031.2, AC027243.1, AC027243.2, AC027288.1, AC027449.1, AC027601.3, AC034232.2, AC040914.1, AC040934.1, AC048341.2, AC064799.2, AC064871.2,
AC067750.1, AC068672.3, AC068987.2, AC069023.1, AC069148.1, AC069285.2, AC069366.2, AC073046.1, AC073050.1, AC073176.1, AC073314.1, AC073476.3, AC073896.3, AC074050.2, AC074135.1, AC074135.2, AC074212.1, AC078846.1, AC078929.1, AC079322.1, AC079336.4, AC079447.1, AC082650.1, AC083843.2, AC084018.2,
AC087242.1, AC087289.2, AC087386.1, AC087388.1, AC089984.1, AC089999.1, AC090213.1, AC090286.1, AC090589.2, AC090679.2, AC090680.1, AC090696.1, AC090826.2, AC090922.1, AC090971.1, AC091153.2, AC091153.4, AC091271.1, AC091564.5, AC091588.1, AC092143.2, AC092279.1, AC092535.4, AC092667.1, AC092720.1,
AC092849.2, AC093010.2, AC093382.1, AC093503.2, AC093732.2, AC093788.1, AC096669.1, AC097639.1, AC097724.1, AC098479.1, AC099343.2, AC099524.1, AC099811.5, AC100778.3, AC100781.1, AC100797.1, AC103702.1, AC103726.2, AC103808.3, AC103855.3, AC103949.1, AC103996.3, AC104123.1, AC104129.1, AC104532.2,
AC104984.2, AC105137.2, AC105219.3, AC105339.3, AC105429.1, AC106795.5, AC108002.1, AC108025.1, AC108097.1, AC109347.2, AC110285.5, AC112198.3, AC112220.3, AC112236.2, AC112693.1, AC113143.1, AC113189.1, AC113192.1, AC113194.1, AC114321.1, AC114956.1, AC116021.1, AC116035.1, AC116158.1, AC116914.1,
AC117394.2, AC120498.9, AC121761.2, AC122694.1, AC124066.1, AC124067.4, AC126763.1, AC127029.2, AC128687.2, AC130371.1, AC130456.1, AC132219.1, AC133552.5, AC134043.2, AC134682.1, AC135048.3, AC135050.4, AC135050.6, AC136475.3, AC138028.3, AC138811.1, AC140118.1, AC144521.1, AC145285.3, AC233280.1,
AC242988.1, AC243547.2, AC244517.7, ACAA1, ACACA, ACACB, ACAD8, ACADL, ACADVL, ACAN, ACAT2, ACD, ACER3, ACHE, ACIN1, ACKR5, ACOT4, ACOT6, ACOX1, ACP2, ACP5, ACP7, ACRP1, ACSBG1, ACSBG2,
ACSF2, ACSF3, ACSL5, ACSL6, ACSM3, ACSM5, ACTA2-AS1, ACTB, ACTE1P, ACTG1, ACTG1P24, ACTG2, ACTN2, ACTR3B, ACTR3C, ACTR8, ACVR1, ACVR1B, ACVR1C, ACVR2A, ACVR2B, ACVRL1, ACY3, ACYP1, ADAD1,
ADAD2, ADAM17, ADAM18, ADAM23, ADAM8, ADAMTS10, ADAMTS17, ADAMTS18, ADAMTS2, ADAMTS20, ADAMTS9, ADAMTS9-AS1, ADAMTS9-AS2, ADAMTSL2, ADAMTSL3, ADAMTSL4, ADAMTSL5, ADAP1, ADARB1, ADAT1, ADCY1, ADCY3, ADCY5, ADCY9, ADCYAP1,
ADCYAP1R1, ADD2, ADGRA2, ADGRA3, ADGRB2, ADGRB3, ADGRD1, ADGRE2, ADGRE3, ADGRF1, ADGRF5, ADGRG2, ADGRL1, ADGRL3, ADGRV1, ADH5, ADM5, ADNP, ADNP-AS1, ADNP2, ADO, ADORA1, ADORA2A, ADORA2A-AS1, ADORA3,
ADPRH, ADRA1B, ADRA1D, ADRA2B, ADRA2C, ADRB1, ADSL, AEBP1, AEBP2, AF064858.3, AF067845.5, AF106564.1, AF186192.3, AF212831.1, AFAP1L1, AFAP1L2, AFDN, AFF3, AFG3L2, AGAP1, AGAP1P2, AGAP3, AGBL1, AGMO, AGO4,
AGPAT5, AGPS, AGPS-DT, AGRN, AGTR1, AHCYL1, AHCYP7, AHDC1, AHI1-DT, AHNAK, AIFM2, AIP, AIRE, AIRIM, AJAP1, AKAP1, AKAP1-DT, AKAP11, AKAP13, AKAP19, AKAP6, AKAP7, AKR1B1, AKR1E2, AKT1,
AKT1S1, AKT2, AKT3, AKTIP, AL022322.1, AL031289.1, AL031710.2, AL033381.1, AL035250.1, AL049541.2, AL049569.1, AL049780.2, AL049836.2, AL049870.3, AL049871.1, AL050404.1, AL078581.4, AL096828.1, AL096869.3, AL117335.1, AL121761.1, AL121852.1, AL121906.1, AL121988.1, AL132642.1,
AL132655.2, AL132712.2, AL133410.2, AL133445.2, AL133492.1, AL135960.1, AL136301.1, AL137078.2, AL137802.1, AL137856.1, AL138690.1, AL138767.3, AL138995.1, AL139383.1, AL139412.1, AL157392.4, AL157392.5, AL157394.1, AL157888.1, AL157904.1, AL158152.2, AL158847.1, AL160035.1, AL160271.2, AL160313.1,
AL160411.1, AL161669.3, AL161729.1, AL161772.1, AL161891.1, AL162386.2, AL162391.1, AL162412.1, AL162497.1, AL162742.1, AL353801.1, AL354872.2, AL355073.2, AL355310.3, AL356299.2, AL356652.1, AL358072.1, AL358473.1, AL359317.1, AL365181.3, AL390860.1, AL390866.1, AL391262.1, AL391422.2, AL392086.1,
AL445074.1, AL451007.2, AL499627.1, AL512380.2, AL512598.1, AL513304.1, AL513327.1, AL589765.1, AL590235.1, AL590490.1, AL590705.1, AL603832.1, AL606970.2, AL662844.3, AL731577.2, AL807752.2, AL807752.5, ALDH1A3, ALDH1A3-AS1, ALDH1L2, ALDH2, ALDH3A2, ALDH3B2, ALDH4A1, ALDH7A1,
ALDH8A1, ALG1L2, ALG1L9P, ALG6, ALKAL2, ALKBH4, ALKBH5, ALOX12, AMBRA1, AMER3, AMFR, AMH, AMIGO1, AMIGO2, AMMECR1, AMN, AMN1-AS1, AMOTL2, AMPD3, AMZ1, ANG, ANGPTL6, ANK1, ANK3, ANKEF1,
ANKFN1, ANKH, ANKIB1, ANKLE2, ANKRA2, ANKRD11, ANKRD12, ANKRD13B, ANKRD13D, ANKRD16, ANKRD19P, ANKRD20A8P, ANKRD27, ANKRD28, ANKRD29, ANKRD31, ANKRD33B, ANKRD34A, ANKRD52, ANKRD6, ANKRD9, ANKS1B, ANKS3, ANKS6, ANKZF1,
ANO1, ANO10, ANO2, ANO4, ANP32A, ANP32B, ANXA2R, ANXA2R-AS1, ANXA4, AOC2, AOPEP, AP000347.2, AP000547.3, AP000640.1, AP000721.2, AP000781.1, AP000793.1, AP000892.1, AP000894.3, AP000894.4, AP000936.1, AP001063.1, AP001107.2, AP001107.3, AP001160.2,
AP001178.1, AP001363.2, AP001610.3, AP001972.2, AP002478.2, AP003059.1, AP003068.3, AP003396.3, AP003419.2, AP003419.3, AP003500.1, AP003555.2, AP005131.2, AP005136.3, AP005273.1, AP006287.2, AP1G1, AP1M2, AP2A2, AP2B1, AP3B2, AP3M1, AP3S2, AP5B1, AP5Z1,
APAF1, APBA1, APBA2, APBA3, APBB1IP, APC2, APCDD1, APCDD1L-DT, APLP1, APOB, APOBEC3F, APOBEC3G, APOBEC4, APOL4, APOLTP, APOO, APOOP2, APPBP2, APPL2, APRT, APTR, AQP12B, AQP4, AQP5, ARAP1,
ARAP1-AS2, ARAP2, ARB2A, ARF4, ARFGAP2, ARFGEF1, ARFGEF1-DT, ARFGEF2, ARFGEF3, ARFRP1, ARHGAP20, ARHGAP21, ARHGAP22, ARHGAP23, ARHGAP25, ARHGAP26, ARHGAP28, ARHGAP31, ARHGAP32, ARHGAP33, ARHGAP4, ARHGAP44, ARHGAP45, ARHGEF10, ARHGEF10L,
ARHGEF11, ARHGEF12, ARHGEF17, ARHGEF2, ARHGEF33, ARHGEF37, ARHGEF4, ARHGEF5, ARHGEF7, ARID1B, ARK2C, ARK2N, ARL10, ARL14EP, ARMC10, ARMC5, ARMC6, ARPC1A, ARPP21, ARPP21-AS1, ARRB1, ARRDC1-AS1, ARRDC3, ARRDC3-AS1, ARSA,
ARSB, ARSF, ARSG, ARSI, ART3, ARVCF, ASAP2, ASAP3, ASB13, ASB18, ASB2, ASB8, ASF1A, ASIC1, ASIC2, ASIC3, ASNS, ASPNAT, ASXL1, ASXL3, ATAD2B, ATAD3B, ATE1, ATF1, ATF5,
ATF7, ATG16L2, ATG2B, ATG4B, ATG9A, ATG9B, ATIC, ATL2, ATMIN, ATN1, ATOSA, ATP10A, ATP10D, ATP11A, ATP13A1, ATP13A2, ATP13A3, ATP13A4, ATP1A1, ATP1A3, ATP1B3, ATP2A1, ATP2A2, ATP2A3, ATP2B1,
ATP2B2, ATP2B4, ATP2C2, ATP2C2-AS1, ATP5F1CP1, ATP5MC3, ATP5MJ, ATP5PD, ATP6V0C, ATP6V0E2-AS1, ATP6V1C2, ATP6V1D, ATP6V1E2, ATP8A2, ATP8B3, ATP8B4, ATP9A, ATPAF1, ATRNL1, ATXN10, ATXN2, ATXN2-AS, ATXN2L, ATXN7, ATXN7L1,
ATXN7L2, ATXN7L3, AUH, AUTS2, AVPR1B, AVPR1B-DT, AXIN2, AZIN1, B2M, B3GALNT1, B3GALT6, B3GAT1, B3GNT2, B3GNT4, B3GNT5, B4GALNT2, B4GALNT3, B4GALNT4, B4GALT5, B4GALT6, B4GAT1, B4GAT1-DT, B9D1, BAALC, BABAM2,
BAHCC1, BAIAP2, BAIAP2-DT, BAIAP2L2, BAIAP3, BAMBI, BANF1, BANP, BARHL2, BARX1, BARX1-DT, BARX2, BASP1-AS1, BAZ1A, BBIP1, BBLNP1, BBS1, BBS2, BBX, BCAP29, BCAR1, BCAR3, BCAS1, BCAS2, BCAS3,
BCAS3-AS1, BCAS4, BCAT2, BCKDK, BCL11A, BCL11B, BCL2, BCL2L11, BCL2L12, BCL3, BCL7A, BCL7B, BCL7C, BCL9, BCL9L, BCORL1, BCR, BCRP8, BEAN1, BEGAIN, BEND3, BEND6, BEND7, BEST2, BFAR,
BHLHE23, BHLHE40, BHMT2, BICC1, BICDL1, BICDL2, BICRA, BICRA-AS2, BIN1, BLACE, BLCAP, BLMH, BLTP3A, BLVRA, BMF, BMI1, BMP2, BMP2K-DT, BMP4, BMP7, BMPER, BMPR1A, BNIP1, BNIP3P10, BOC,
BOLL, BOP1, BORCS5, BPI, BPIFC, BPTF, BRAF, BRCA1, BRD1, BRD2, BRD3, BRD4, BRD7P2, BRD8, BRD9, BRDT, BRF1, BRI3, BRINP2, BRIP1, BRK1, BRPF3, BRWD1, BSG, BSPRY,
BTBD3, BTBD6, BTBD9, BTC, BTG2, BTG2-DT, BTNL9, BUD23, C10orf71, C11orf68, C11orf97, C12orf42, C12orf56, C12orf75, C14orf39, C15orf61, C16orf82, C16orf86, C16orf95, C16orf95-DT, C17orf100, C17orf58, C17orf67, C18orf32, C19orf47,
C19orf67, C1GALT1, C1orf167, C1orf216, C1orf54, C1QA, C1QBP, C1QL3, C1QTNF1, C1QTNF12, C1QTNF4, C1QTNF6, C1S, C2, C2CD2, C2CD3, C2CD4C, C2CD4D, C2orf68, C2orf92, C3orf70, C3orf80, C5orf34, C5orf46, C5orf52,
C6orf120, C6orf136, C8G, C8orf34-AS1, C8orf58, C8orf88, C9orf50, CA13, CA14, CA4, CA6, CABIN1, CABLES2, CABP1, CABP1-DT, CABP7, CABP7-DT, CACHD1, CACNA1A, CACNA1B, CACNA1D, CACNA1E, CACNA1G, CACNA1G-AS1, CACNA2D3,
CACNB1, CACNB2, CACNB3, CACNB4, CACNG4, CACNG6, CACNG8, CACTIN, CADM1, CADPS, CALB2, CALCOCO2, CALHM2, CAMK1D, CAMK2B, CAMK2D, CAMK2N1, CAMK4, CAMKK2, CAMSAP1, CAMSAP2, CAMSAP3, CAMTA1, CAND2, CANT1,
CANX, CAPG, CAPN11, CAPN12, CAPN3, CAPN8, CAPRIN1, CARD10, CARD11, CARD8, CARM1, CARMIL2, CARMIL3, CARNMT1, CARS1P2, CARS2, CASKIN1, CASKIN2, CASP7, CASP8, CASR, CAST, CASTOR3P, CASZ1, CATSPER2,
CATSPERG, CATSPERZ, CAVIN3, CBARP, CBFA2T2, CBFA2T3, CBFB, CBL, CBLN1, CBLN4, CBX3, CBX3P10, CBX3P2, CBX4, CBX6, CBX7, CBX8, CCDC106, CCDC110, CCDC12, CCDC126, CCDC140, CCDC146, CCDC154, CCDC180,
CCDC184, CCDC3, CCDC33, CCDC33-AS1, CCDC40, CCDC42, CCDC51, CCDC57, CCDC69, CCDC71, CCDC82, CCDC88B, CCDC88C, CCDC88C-DT, CCDC92, CCDC93, CCL16, CCM2L, CCN1, CCND1, CCND3, CCNE1, CCNE2, CCNF, CCNI2,
CCNJL, CCNK, CCNL2, CCNYL2, CCP110, CCR3, CCSAP, CCSER2, CCT5, CCT6P3, CD109-AS1, CD1C, CD24, CD247, CD300E, CD300LF, CD33, CD47, CD55, CD6, CD81, CD83P1, CD96, CD99L2, CDC14B,
CDC20B, CDC25A, CDC25B, CDC34, CDC37L1, CDC37L1-DT, CDC42BPB, CDC42EP1, CDC42EP4, CDC5L, CDC6, CDCA7, CDCP1, CDH15, CDH2, CDH23-AS1, CDH24, CDH4, CDH5, CDHR1, CDHR2, CDHR3, CDHR4, CDK10, CDK13,
CDK18, CDK2AP1, CDK4, CDK5R1, CDK5R2, CDK6, CDK9, CDKN1C, CDKN3, CDNF, CDR2, CDR2-DT, CDT1, CDV3, CDYL2, CEACAM19, CEACAMP10, CEBPA, CEBPA-DT, CEBPB, CEBPB-AS1, CEBPG, CECR2, CELA2B, CELF1,
CELF2, CELF5, CELSR1, CELSR2, CENPCP1, CENPE, CENPP, CENPT, CENPU, CENPV, CEP104, CEP112, CEP128, CEP131, CEP164, CEP19, CEP192P1, CEP350, CEPT1, CER1, CERCAM, CERK, CEROX1, CERS1, CERS2,
CERS3, CES4A, CFAP184, CFAP221, CFAP276, CFAP43, CFAP54, CFAP57, CFAP58-DT, CFAP68, CFAP73, CFAP97D1, CFDP1, CFL1, CFLAR, CGB5, CGB7, CGN, CGNL1, CGREF1, CHAT, CHCHD7, CHCT1, CHD4, CHD6,
CHEK2P2, CHGA, CHKA, CHL1, CHLSN, CHML, CHMP1A, CHMP4B, CHMP6, CHODL, CHPF, CHPT1, CHRD, CHRDL2, CHRM1, CHRNA3, CHRNA4, CHST10, CHST11, CHST12, CHST13, CHST15, CHST6, CHST8, CHTF18,
CHUK, CIAPIN1, CIB1, CIB2, CIC, CIDEB, CIDECP1, CILP2, CIRBP, CIRSR, CISD2, CIZ1, CKB, CLASRP, CLBA1, CLC, CLCF1, CLCN2, CLDN11, CLDN14, CLEC18B, CLEC2L, CLIP1, CLIP3, CLIP4,
CLK2, CLMAT3, CLMB, CLMN, CLMP, CLN5, CLNS1A, CLPP, CLPTM1L, CLSTN1, CLTB, CLTC, CLTCL1, CLTRN, CLU, CLUH, CLUHP3, CLVS2, CMC2, CMIP, CMKLR1, CMPK1, CMTM3, CMTM4, CNIH2,
CNKSR2, CNN1, CNN3, CNNM3, CNNM4, CNOT1, CNOT10, CNOT11, CNOT12, CNOT2, CNOT8, CNP, CNPPD1, CNR1, CNTN2, CNTN4, CNTNAP5, CNTNAP5-DT, CNTROB, COBL, COL11A2, COL14A1, COL21A1, COL23A1, COL26A1,
COL27A1, COL4A1, COL4A2, COL6A2, COL6A3, COL6A5, COL8A2, COL9A3, COLEC12, COLGALT1, COLQ, COMMD2, COMMD5, COMP, COP1, COPE, COPG1, COPS3, COPS5, COPS6, COPZ2, COQ10A, COQ8B, CORO1A, CORO1C,
CORO2A, CORO7, COTL1, COX16, COX7A2L, COX8A, CPA2, CPA5, CPAMD8, CPAMD8P1, CPB2-AS1, CPE, CPEB1, CPEB1-AS1, CPEB2, CPEB4, CPLANE1, CPLX1, CPM, CPNE1, CPNE4, CPNE5, CPNE7, CPSF1, CPT1A,
CPXM2, CR2, CRABP2, CRACDL, CRACR2B, CRAMP1, CRB3, CREBBP, CREBRF, CREG2, CRELD1, CRHR2, CRIM1, CRIP1, CRIP3, CRLF1, CRMP1, CRNN, CROCC, CRPPA, CRTAC1, CRTAP, CRTC1, CRTC2, CRTC3,
CRY1, CRYGEP, CRYM, CSDE1, CSE1L, CSE1L-DT, CSF1, CSF2RA, CSGALNACT1, CSGALNACT2, CSGALNACT2-DT, CSK, CSNK1E, CSNK1G2, CSNK2A2, CSPG4P13, CSPG5, CSPP1, CSRNP1, CSRP1-AS1, CST2, CT62, CT66, CT75, CTBP1-DT,
CTBP2, CTDNEP1, CTHRC1, CTNNA1, CTNNA2, CTNND2, CTNS, CTSF, CTSH, CTSZ, CTU2, CUEDC1, CUL1, CUL2, CUL3, CUL9, CUX1, CXCR2, CXCR4, CXXC1, CXXC1P1, CXXC5, CYB561, CYB561A3, CYB5R1,
CYB5R2, CYBC1, CYFIP2, CYGB, CYKILR, CYLD, CYP11A1, CYP19A1, CYP26B1, CYP2E1, CYP39A1, CYP46A1, CYP51A1, CYP8B1, CYRIA, CYRIB, CYTH3, D2HGDH, DAB2IP, DACT1, DAG1, DAGLA, DALRD3, DANCR, DAO,
DAPK1, DAPK2, DAPK3, DAXX, DAZAP1, DAZL, DBH-AS1, DBIL5P, DBN1, DBNDD1, DBNL, DCAF10, DCAF12L2, DCAF4, DCAF5, DCDC2C, DCLK2, DCLK3, DCTN3, DCUN1D1, DCUN1D2, DCXR, DCXR-DT, DDB1, DDI2,
DDN-AS1, DDR1, DDX11, DDX11L2, DDX12B, DDX17, DDX18P3, DDX21, DDX41, DDX50, DDX51, DDX54, DDX5P1, DEAF1, DEDD2, DEF8, DEFB1, DEFB104A, DENND11, DENND1A, DENND1B, DENND2A, DENND2B, DENND2C, DENND3-AS1,
DENND4B, DENND4C, DENND5A, DENND5B, DENND5B-AS1, DENND6B, DENR, DEPDC5, DEPDC7, DESI1, DEUP1, DGAT1, DGCR10, DGCR8, DGKA, DGKD, DGKE, DGKH, DGKI, DGKQ, DGKZ, DGLUCY, DHFR2, DHH-AS1, DHODH,
DHPS, DHRS4L1, DHRS4L2, DHRS7, DHRS7B, DHTKD1, DHX30, DHX33, DHX40, DHX40P1, DHX57, DHX58, DIABLO, DICER1-AS1, DIDO1, DIO3, DIO3OS, DIP2A, DIP2C, DIPK1B, DIPK1C, DIRAS1, DIS3L, DIS3L-AS1, DISP2,
DKFZP434A062, DKKL1, DLG4, DLGAP1, DLGAP1-AS3, DLGAP2, DLGAP4, DLK1, DLL1, DLST, DLX3, DLX6, DMGDH, DMKN, DMRT1, DMRT3, DMTN, DMWD, DMXL2, DNAAF1, DNAAF3, DNAAF5, DNAH10, DNAH2, DNAH3,
DNAH9, DNAI1, DNAJA4, DNAJA4-DT, DNAJB12, DNAJB14, DNAJC11, DNAJC16, DNAJC27, DNAJC5, DNAJC5G, DNAJC7, DNAL1, DNASE1, DNLZ, DNM1, DNM2, DNM3, DNMBP, DNMT3A, DNMT3B, DOC2A, DOC2B, DOCK10, DOCK2,
DOCK4, DOCK4-AS1, DOCK5, DOCK6, DOCK9, DOK2, DOK5, DOK6, DOT1L, DPEP1, DPF3, DPH1, DPP10, DPP10-AS1, DPP9, DPRXP2, DPY19L1, DPYSL2, DPYSL5, DRAM1, DRAM2, DRAP1, DRAXIN, DRC2, DRC4,
DRD4, DRGX, DROSHA, DSC1, DST, DTNA, DTNB, DTX1, DTX4, DUS1L, DUSP14, DUSP16, DUSP2, DUSP22, DUSP3, DUSP4, DUSP7, DVL1, DVL2, DVL3, DXO, DYNC1H1, DYNC1LI1, DYNC1LI2, DYNC1LI2-DT,
DYNLL1, DYNLT2B, DYRK1A, DYRK2, DYTN, DZANK1, DZIP1L, E2F4, E2F8, EAF2, EBF1, EBF2, EBF3, EBF4, EBNA1BP2, EBPL, ECE1, ECE2, ECEL1, ECHS1, ECM1P1, EDAR, EDF1, EDIL3, EDIL3-DT,
EDRF1, EEA1, EED, EEF1B2, EEF1B2P7, EEF1D, EEF2, EEIG1, EEIG2, EFCAB3, EFCC1, EFEMP2, EFHD1, EFHD2, EFL1, EFNA2, EFNA3, EFNA5, EFNB2, EFS, EFTUD2, EGFL7, EGLN2, EGR4, EHBP1,
EHBP1L1, EHD2, EHMT1, EHMT2, EI24, EID2B, EID3, EIF1AD, EIF2D, EIF3B, EIF3F, EIF4E1B, EIF4E3, EIF4G2, EIF4H, EIF5, EIF5A2, ELAPOR1, ELAPOR2, ELAVL1, ELAVL3, ELF4, ELK4, ELL, ELMOD1,
ELMOD3, ELOAP1, ELOCP31, ELOVL1, ELOVL2, ELOVL2-AS1, ELOVL5, ELOVL7, EMC10, EMID1, EMILIN2, EML1, EMX1, EMX2, EMX2OS, EN2, EN2-DT, ENAH, ENGASE, ENHO, ENKD1, ENKUR, ENO3, ENPP1, ENPP5,
ENPP7P8, ENSG00000004866, ENSG00000063587, ENSG00000105889, ENSG00000112541, ENSG00000118976, ENSG00000123870, ENSG00000124224, ENSG00000124593, ENSG00000131885, ENSG00000137843, ENSG00000139656, ENSG00000140650, ENSG00000141858, ENSG00000141979, ENSG00000146521, ENSG00000148362, ENSG00000149557, ENSG00000151067, ENSG00000158169, ENSG00000159216, ENSG00000164616, ENSG00000166530, ENSG00000170688, ENSG00000170919,
ENSG00000175170, ENSG00000176124, ENSG00000176243, ENSG00000176700, ENSG00000176998, ENSG00000177776, ENSG00000178882, ENSG00000179967, ENSG00000180867, ENSG00000181101, ENSG00000181135, ENSG00000181741, ENSG00000182347, ENSG00000183586, ENSG00000184303, ENSG00000184414, ENSG00000185221, ENSG00000185960, ENSG00000186854, ENSG00000187172, ENSG00000187695, ENSG00000197912, ENSG00000197943, ENSG00000198658, ENSG00000198948,
ENSG00000203706, ENSG00000204365, ENSG00000204791, ENSG00000204894, ENSG00000205105, ENSG00000205622, ENSG00000206120, ENSG00000213045, ENSG00000213069, ENSG00000213082, ENSG00000213310, ENSG00000213362, ENSG00000213386, ENSG00000213409, ENSG00000213438, ENSG00000213486, ENSG00000213525, ENSG00000213642, ENSG00000213888, ENSG00000213964, ENSG00000214077, ENSG00000214820, ENSG00000214881, ENSG00000214888, ENSG00000214900,
ENSG00000215270, ENSG00000215440, ENSG00000215477, ENSG00000215483, ENSG00000215486, ENSG00000215571, ENSG00000215878, ENSG00000217897, ENSG00000217950, ENSG00000218676, ENSG00000218980, ENSG00000219222, ENSG00000219375, ENSG00000219700, ENSG00000222005, ENSG00000222448, ENSG00000222604, ENSG00000223457, ENSG00000223476, ENSG00000223478, ENSG00000223498, ENSG00000223511, ENSG00000223519, ENSG00000223544, ENSG00000223745,
ENSG00000223849, ENSG00000224079, ENSG00000224128, ENSG00000224172, ENSG00000224318, ENSG00000224367, ENSG00000224418, ENSG00000224479, ENSG00000224540, ENSG00000224629, ENSG00000224666, ENSG00000224677, ENSG00000224728, ENSG00000224758, ENSG00000224778, ENSG00000224858, ENSG00000225138, ENSG00000225155, ENSG00000225358, ENSG00000225365, ENSG00000225385, ENSG00000225386, ENSG00000225422, ENSG00000225510, ENSG00000225675,
ENSG00000225774, ENSG00000225806, ENSG00000225850, ENSG00000225871, ENSG00000226055, ENSG00000226200, ENSG00000226243, ENSG00000226268, ENSG00000226355, ENSG00000226386, ENSG00000226419, ENSG00000226465, ENSG00000226747, ENSG00000226819, ENSG00000226864, ENSG00000226875, ENSG00000227028, ENSG00000227036, ENSG00000227110, ENSG00000227175, ENSG00000227397, ENSG00000227758, ENSG00000227842, ENSG00000227910, ENSG00000227953,
ENSG00000228132, ENSG00000228146, ENSG00000228161, ENSG00000228174, ENSG00000228201, ENSG00000228218, ENSG00000228242, ENSG00000228259, ENSG00000228265, ENSG00000228274, ENSG00000228293, ENSG00000228318, ENSG00000228340, ENSG00000228380, ENSG00000228430, ENSG00000228446, ENSG00000228485, ENSG00000228737, ENSG00000228855, ENSG00000228956, ENSG00000228968, ENSG00000228982, ENSG00000228998, ENSG00000229106, ENSG00000229345,
ENSG00000229498, ENSG00000229582, ENSG00000229593, ENSG00000229703, ENSG00000229715, ENSG00000229723, ENSG00000229782, ENSG00000229785, ENSG00000229792, ENSG00000229892, ENSG00000230021, ENSG00000230022, ENSG00000230084, ENSG00000230124, ENSG00000230161, ENSG00000230185, ENSG00000230244, ENSG00000230290, ENSG00000230294, ENSG00000230320, ENSG00000230465, ENSG00000230515, ENSG00000230641, ENSG00000230756, ENSG00000230796,
ENSG00000230807, ENSG00000230886, ENSG00000230910, ENSG00000230964, ENSG00000230997, ENSG00000231005, ENSG00000231265, ENSG00000231362, ENSG00000231468, ENSG00000231536, ENSG00000231711, ENSG00000231808, ENSG00000231837, ENSG00000231881, ENSG00000231920, ENSG00000231923, ENSG00000232161, ENSG00000232167, ENSG00000232187, ENSG00000232265, ENSG00000232320, ENSG00000232368, ENSG00000232460, ENSG00000232480, ENSG00000232491,
ENSG00000232525, ENSG00000232608, ENSG00000232894, ENSG00000232896, ENSG00000232912, ENSG00000232943, ENSG00000233058, ENSG00000233229, ENSG00000233246, ENSG00000233255, ENSG00000233278, ENSG00000233307, ENSG00000233483, ENSG00000233549, ENSG00000233581, ENSG00000233821, ENSG00000233825, ENSG00000233885, ENSG00000233966, ENSG00000234336, ENSG00000234353, ENSG00000234402, ENSG00000234565, ENSG00000234575, ENSG00000234784,
ENSG00000234962, ENSG00000235058, ENSG00000235166, ENSG00000235240, ENSG00000235267, ENSG00000235280, ENSG00000235316, ENSG00000235338, ENSG00000235361, ENSG00000235522, ENSG00000235554, ENSG00000235746, ENSG00000235829, ENSG00000235988, ENSG00000235997, ENSG00000236021, ENSG00000236153, ENSG00000236409, ENSG00000236539, ENSG00000236540, ENSG00000236677, ENSG00000236894, ENSG00000237004, ENSG00000237158, ENSG00000237166,
ENSG00000237276, ENSG00000237298, ENSG00000237379, ENSG00000237436, ENSG00000237586, ENSG00000237655, ENSG00000237682, ENSG00000237687, ENSG00000237740, ENSG00000237753, ENSG00000237854, ENSG00000237931, ENSG00000237934, ENSG00000237938, ENSG00000238058, ENSG00000238059, ENSG00000238178, ENSG00000238275, ENSG00000239218, ENSG00000239332, ENSG00000239527, ENSG00000239569, ENSG00000239804, ENSG00000239872, ENSG00000239881,
ENSG00000239911, ENSG00000239985, ENSG00000240761, ENSG00000240875, ENSG00000240960, ENSG00000241334, ENSG00000241439, ENSG00000241473, ENSG00000241622, ENSG00000241641, ENSG00000241754, ENSG00000241777, ENSG00000241913, ENSG00000242337, ENSG00000242411, ENSG00000242507, ENSG00000242686, ENSG00000242814, ENSG00000242908, ENSG00000242953, ENSG00000242960, ENSG00000243016, ENSG00000243024, ENSG00000243479, ENSG00000243568,
ENSG00000243766, ENSG00000243781, ENSG00000244036, ENSG00000244060, ENSG00000244213, ENSG00000244286, ENSG00000244301, ENSG00000244361, ENSG00000244573, ENSG00000244619, ENSG00000244649, ENSG00000244668, ENSG00000244712, ENSG00000244753, ENSG00000244879, ENSG00000245322, ENSG00000245694, ENSG00000246575, ENSG00000246627, ENSG00000247317, ENSG00000247844, ENSG00000248275, ENSG00000248538, ENSG00000248577, ENSG00000248587
